ZNF335 (zinc finger protein 335)
Homo sapiens, ChEA3 tissue library, muscle

Content: genes co-expressed with the factor in samples of this tissue

Co-expressed genes (300):
EIF4G1, POLM, TJAP1, GCN1, MTMR14, TSC2, DTX2P1, KRI1, SYMPK, MAP7D1, RPTOR, ABLIM2, YBX3, RP11-793H13.10, RP11-468E2.4, RRP12, XAB2, PPP6R2, GPS1, PTPN23, AC073109.2, SH3GL1P3, RASAL3, RP3-369A17.6, RP11-497J7.2,
BDP1P, EIF2B4, DEPDC5, DNM2, GGA1, NT5C3AP1, PRRG2, DMAP1, TSNARE1, GAL3ST1, GGA3, AC008074.1, ZFP91-CNTF, NFRKB, ATG2A, MUTYH, TRAPPC12, CYP2T1P, MYH14, HLA-DOB, RPAP1, SGF29, GBF1, AC002985.3, NCOR2,
ZAP70, NOC4L, RTEL1-TNFRSF6B, INTS1, TYROBP, AURKC, RNF31, DDX54, RAD23A, RBM19, CRACDL, MCOLN1, ZNF276, CEP131, INTS11, ILKAP, PNPLA7, RP11-343C2.11, DENND1A, RFX1, KLC2, ZNF213, DHX38, TERF2, BLVRB,
TUT1, KAT5, CLASRP, PPAN, ARPC4-TTLL3, BRPF1, THOC5, SBF1, CCDC9, KMT2B, SCRIB, RP11-15K19.2, TOM1, BRF1, RNPEPL1, TRIM63, ITPK1, KIF17, UBE2M, POLRMT, ANXA11, ELL3, MAST2, AKAP8, FCN3,
LENG1, PRMT1, PHRF1, MED12, NPLOC4, SAFB, ZNF142, EXD3, HCST, TFEB, CCDC124, NRF1, RNF123, CAST, PNPLA6, CD79B, FCSK, TACC2, TRIP10, SLC6A13, TMEM94, SNAPC4, CC2D1B, CAMTA2, MBD1,
USP20, RANBP10, ZBTB17, SPTBN4, BRD1, PRPF40B, TMEM161A, EPN1, MACO1, RALGDS, PMF1-BGLAP, ZNF783, TBC1D10C, AUP1, ANO8, LRCH4, TBL3, TRMT1, UBXN11, ZNF282, BRD9, SOX13, RERE, NOS2, POLL,
MAU2, NFKBID, ZXDC, ACTR5, DHX37, PCIF1, SRCAP, MARK2, CDK5RAP1, NFIC, BRME1, KHK, TBC1D10B, KLHDC4, NUP88, RUBCN, ZZEF1, USP19, CAMK2B, ZHX1-C8orf76, MGRN1, PARP6, CAPN14, MAD1L1, KAT8,
INO80, OPTN, ZNF592, FLII, WDR24, SFSWAP, CLK3, MYBBP1A, UBE2O, PELP1, ZNF692, CAMSAP1, FLYWCH1, APBA3, DGKZ, CCDC47, PARD6A, EXOC3L2, FXR2, MAP3K11, RNF126, ZNF653, TMEM175, KMT2D, MYO18B,
FBXO42, SNX15, FBXO31, RTEL1, UBN1, SAFB2, DDX51, GMPR, RYR1, CHERP, STARD3, WBP2, THRAP3, CCDC22, E4F1, CTU1, CLTCL1, SNHG28, ZNF274, WDTC1, UBOX5, IRX6, PTOV1, DAGLB, GIGYF1,
PRR12, MED24, FOLR2, PKD1, ZKSCAN8P1, SUN2, ULK1, HUWE1, LIX1L, ARHGEF11, PRPF6, SLC9A5, EEPD1, DNTTIP1, HCFC1, BAG3, SLC9A8, HEXIM2, MBD6, SHANK3, POLR3E, MYRIP, MLXIP, TUBGCP6, TMEM255B,
MAP3K14, TYK2, LHPP, SCYL1, MAP3K3, HECTD3, CHURC1-FNTB, TOP3B, ZBTB47, CDAN1, SCAMP3, THOP1, STAT5B, GTF3C1, ADCY2, CLPB, ZNF76, FHL3, DLGAP4, MADD, PPIL2, CLUH, CTSF, ELAC2, PLEKHM2,
IFRD2, ZNF767P, UBTF, MYF6, RTN2, KDM2A, LRRC23, GMEB2, RECQL5, SNCG, FBRSL1, EVA1C, KEAP1, DCAF15, MAPKAPK3, SPEG, ATG9A, FZR1, PELI3, ZBTB48, LGI4, ACP5, PHF2, TNFRSF8, MEF2D
